Par complex (PAR)
Drosophila melanogaster, FlyBase gene groups

Identifier: FBgg0001760

Members (3):
- aPKC (atypical protein kinase C)
- par-6 (par-6)
- baz (bazooka)
